Organism: Xenopus tropicalis
Source: Gene Ontology annotations
Aspect: molecular function
Evidence codes: IBA biological aspect of ancestor

Genes annotated directly: enables, IBA (7):
gabarap, gabarapl1, jakmip1, lhfpl4, shisa7, trak1, trak2

GO term: GABA receptor binding
Binding to a gamma-aminobutyric acid (GABA, 4-aminobutyrate) receptor.
Identifier: GO:0050811
Synonyms: 4-aminobutanoate receptor binding; 4-aminobutyrate receptor binding; gamma-aminobutyric acid receptor binding
Parent terms: is a signaling receptor binding
